Organism: Homo sapiens
Source: Harmonizome dataset DISEASES Curated Gene-Disease Association Evidence Scores 2025
Set type: disease
Association: gene-disease associations by integrating evidence from manual literature curation
Measurement: association by literature curation

Genes (32):
- PAX6 (paired box 6)
- NUP188 (nucleoporin 188)
- NAA10 (N-alpha-acetyltransferase 10, NatA catalytic subunit)
- SNX3 (sorting nexin 3)
- HCCS (holocytochrome c synthase)
- MITF (melanocyte inducing transcription factor)
- RAX (retina and anterior neural fold homeobox)
- SOX2 (SRY-box transcription factor 2)
- SIX6 (SIX homeobox 6)
- SMOC1 (SPARC related modular calcium binding 1)
- CAPN15 (calpain 15)
- VSX2 (visual system homeobox 2)
- SMCHD1 (structural maintenance of chromosomes flexible hinge domain containing 1)
- MFRP (membrane frizzled-related protein)
- GDF3 (growth differentiation factor 3)
- SHH (sonic hedgehog signaling molecule)
- BMP4 (bone morphogenetic protein 4)
- HMGB3 (high mobility group box 3)
- STRA6 (signaling receptor and transporter of retinol STRA6)
- ABCB6 (ATP binding cassette subfamily B member 6 (LAN blood group))
- BCOR (BCL6 corepressor)
- MAB21L2 (mab-21 like 2)
- RARB (retinoic acid receptor beta)
- VAX1 (ventral anterior homeobox 1)
- PRSS56 (serine protease 56)
- FZD5 (frizzled class receptor 5)
- OTX2 (orthodenticle homeobox 2)
- ALDH1A3 (aldehyde dehydrogenase 1 family member A3)
- RBP4 (retinol binding protein 4)
- TENM3 (teneurin transmembrane protein 3)
- HMX1 (H6 family homeobox 1)
- GDF6 (growth differentiation factor 6)

Gene list: Microphthalmia
